# NAN 190

Organism: Homo sapiens
Source: DGIdb

Targets (8):
- ALDH1A1 (aldehyde dehydrogenase 1 family member A1): DTC
- ADRA1A (adrenoceptor alpha 1A): inhibitor; GuideToPharmacology
- HTR1A (5-hydroxytryptamine receptor 1A): inhibitor; GuideToPharmacology
- HSD17B10 (hydroxysteroid 17-beta dehydrogenase 10): DTC
- HTR1F (5-hydroxytryptamine receptor 1F): agonist; GuideToPharmacology
- ADRA1D (adrenoceptor alpha 1D): inhibitor; GuideToPharmacology
- DRD1 (dopamine receptor D1): DTC
- ADRA1B (adrenoceptor alpha 1B): inhibitor; GuideToPharmacology
